Set: Inguinal Pain
Species: Homo sapiens
Database: Harmonizome dataset DisGeNET Gene-Phenotype Associations
Link: https://www.disgenet.org/browser/0/1/0/C0239783
Set type: phenotype
Association: gene-phenotype associations curated from genetic association studies
Measurement: genetic association by data aggregation from genome-wide association and other genetic association studies

Genes (8):
KLK3 COX8A NPEPPS TRPV4 COL2A1 PROS1 PSAT1 PLAG1
